# heart process (GO:0003015)

Organism: Rattus norvegicus
Source: miEAA, GO Annotations indirect mature

microRNAs (2):
- rno-miR-25-3p
- rno-miR-92b-3p
